PMC3435504-msb201237-s2.xls-Supp Table 4c-CEBP CEBPA
Homo sapiens, Enrichr library Rummagene transcription factors

Study: PMC3435504
Set type: gene sets mined from supplementary tables of open-access papers
Resource: https://rummagene.com/

Genes (111):
AHNAK, ALG12, ANK1, ANXA1, ARAP3, ARL4C, AXL, BACE2, BARD1, BICD1, BMPR1A, BUB1B, CCNJL, CENPU, CHST11, CLPX, CRELD2, CTSD, CUL4A, DAPK3, DDIT3, E2F8, EPS8, ETAA1, FRYL,
FST, GADD45B, GALNT6, GNG12, GYS1, H2AC4, H2AC8, HACD1, HK2, HOXA10, HOXA5, HOXC10, HS2ST1, HSPBAP1, IFIT2, IFNAR2, ILF2, ITGA5, JADE1, JADE2, JMJD6, JUNB, LAMP2, LIPG, LPAR6,
LPP, MAP2K3, MAP4, MCL1, MEPCE, MINDY1, MIPEP, MMP2, MYB, NFIB, NNMT, NOC3L, NOL11, NT5DC2, NUMB, NUP98, OAS1, OSMR, PALS1, PDK1, PFN1, PHF21A, PLCG1, PLIN3, PLOD2,
PPM1J, PRMT3, PRR11, PSMC3IP, QTRT2, RAB20, RCN1, RPL11, RPL14, RPL29, RPN1, RSRP1, SAXO6, SDC1, SEC61A1, SLC16A1, SNAI2, SOWAHC, SOX2, SP1, SRGN, SSR1, STAT5A, STOM, SYNPO,
TBK1, TNRC6B, TOM1L1, TRIB2, TRIP10, UBE2E1, VDR, VEZF1, VGLL4, XKR8, ZFP36L2
